Organism: Rattus norvegicus
Source: Gene Ontology annotations
Aspect: biological process
Evidence codes: ISO sequence orthology; ISS sequence or structural similarity

Genes annotated directly (1):
- Srgn (serglycin): involved in, ISS; ISO

GO term: T cell secretory granule organization
A process that is carried out at the cellular level which results in the assembly, arrangement of constituent parts, or disassembly of a secretory granule in a T cell. A secretory granule is a small subcellular vesicle, surrounded by a membrane, that is formed from the Golgi apparatus and contains a highly concentrated protein destined for secretion.
Identifier: GO:0033371
Synonyms: T cell secretory granule organisation; T lymphocyte secretory granule organization; T-cell secretory granule organization; T-lymphocyte secretory granule organization
Parent terms: is a secretory granule organization
Child terms with annotated genes: protein localization to T cell secretory granule (1)
